# kynurenine 3-monooxygenase activity

Organism: Gallus gallus
Source: Gene Ontology annotations
Aspect: molecular function
Evidence codes: IBA biological aspect of ancestor; IEA electronic annotation

Catalysis of the reaction: L-kynurenine + H+ + NADPH + O2 = 3-hydroxy-L-kynurenine + H2O + NADP+.

Genes annotated directly (1):
- KMO (kynurenine 3-monooxygenase): enables, IEA; IBA

Identifier: GO:0004502
Synonyms: kynurenine 3-hydroxylase activity
Parent terms: is a oxidoreductase activity, acting on paired donors, with incorporation or reduction of molecular oxygen, NAD(P)H as one donor, and incorporation of one atom of oxygen
